GO term: regulation of platelet activation
Species: Rattus norvegicus
Database: Gene Ontology annotations
Description: Any process that modulates the rate or frequency of platelet activation. Platelet activation is a series of progressive, overlapping events triggered by exposure of the platelets to subendothelial tissue.
Identifier: GO:0010543
Parent terms: is a regulation of cell activation
Regulates: regulates platelet activation
Child terms with annotated genes: negative regulation of platelet activation (16); positive regulation of platelet activation (13); regulation of platelet aggregation (29)
Aspect: biological process
Evidence codes: IBA biological aspect of ancestor; IEA electronic annotation; ISO sequence orthology; ISS sequence or structural similarity

Genes annotated directly (7):
- Fcer1g (Fc epsilon receptor Ig): involved in, ISO
- Fundc2 (FUN14 domain containing 2): involved in, ISO
- Gnaq (G protein subunit alpha q): involved in, ISS; ISO
- Hrg (histidine-rich glycoprotein): involved in, ISS; IBA; ISO
- Hrgl1 (histidine-rich glycoprotein like 1): involved in, ISS; IBA; ISO
- Syk (spleen associated tyrosine kinase): involved in, ISS; ISO
- Tec (tec protein tyrosine kinase): involved in, IEA; ISO

Further genes annotated to more specific terms (43):
Adamts18, Adgrg1, Alox12, Apoe, C1qtnf1, Cd9, Ceacam1, Cela2a, Ctsg, Emilin2, F11r, Gp1ba, Gp1bb, Gp5, Gp9, Htr2a, Il6, Il6r, Jak2, Lyn, Mfsd2b, Mmrn1, Pdgfa, Pdgfb, Pdgfra,
Pdpn, Pear1, Pla2g4a, Plek, Prkca, Prkcd, Prkcq, Prkg1, Ptprj, Selp, Serpine2, Sh2b3, Svep1, Tlr4, Tmx1, Ubash3b, Vps33b, Vwf
